Organism: Caenorhabditis elegans
Source: Alliance of Genome Resources disease annotations
Evidence codes: IEA electronic annotation

Associated genes (2):
- ifc-1 (Intermediate filament protein ifc-1): implicated via orthology, IEA based on KRT5 (Hsa)
- ifc-2 (IF rod domain-containing protein;Intermediate Filament, C;Intermediate filament protein ifc-2): implicated via orthology, IEA based on KRT5 (Hsa)

Disease: epidermolysis bullosa simplex 2F with mottled pigmentation
An epidermolysis bullosa simplex characterized by generalized blistering with mottled hyper- and hypopigmentation of the skin that has material basis in heterozygous mutation in the keratin-5 gene (KRT5) on chromosome 12q13.13.
Identifier: DOID:0111346
Synonyms: EBS2F; EBSMP; epidermolysis bullosa simplex-MP; epidermolysis bullosa simplex with mottled pigmentation; speckled hyperpigmentation, palmo-plantar punctate keratoses and childhood blistering; speckled hyperpigmentation with punctate palmoplantar keratoses and childhood blistering
Parent terms: is a autosomal dominant disease; is a epidermolysis bullosa simplex
